histone H3 acetylation (GO:0043966)
Homo sapiens, miEAA, GO Annotations indirect mature

microRNAs (630):
hsa-miR-1276, hsa-miR-6825-5p, hsa-miR-488-3p, hsa-miR-197-3p, hsa-miR-125a-5p, hsa-miR-5581-5p, hsa-miR-4668-5p, hsa-miR-561-3p, hsa-miR-3929, hsa-miR-4652-5p, hsa-miR-130b-5p, hsa-miR-4785, hsa-miR-4685-3p, hsa-miR-503-3p, hsa-miR-548c-5p, hsa-miR-412-3p, hsa-miR-548ar-5p, hsa-miR-548aj-5p, hsa-miR-365a-3p, hsa-miR-4789-5p, hsa-miR-5584-5p, hsa-miR-5089-5p, hsa-miR-519d-3p, hsa-miR-760, hsa-miR-5011-3p,
hsa-miR-523-5p, hsa-miR-548ae-5p, hsa-miR-6780a-3p, hsa-miR-4769-3p, hsa-miR-6794-5p, hsa-miR-302a-3p, hsa-miR-484, hsa-miR-548t-5p, hsa-miR-5010-5p, hsa-miR-665, hsa-miR-511-3p, hsa-miR-587, hsa-miR-6888-5p, hsa-miR-7703, hsa-miR-192-5p, hsa-miR-215-5p, hsa-miR-1267, hsa-let-7f-2-3p, hsa-miR-7155-3p, hsa-miR-374b-5p, hsa-miR-424-5p, hsa-miR-194-3p, hsa-miR-548ad-5p, hsa-miR-15b-5p, hsa-miR-1236-3p,
hsa-miR-548ak, hsa-miR-106b-5p, hsa-miR-6507-3p, hsa-miR-544b, hsa-miR-4793-5p, hsa-miR-6506-5p, hsa-miR-6754-5p, hsa-miR-4690-3p, hsa-miR-583, hsa-miR-3202, hsa-miR-335-3p, hsa-miR-545-5p, hsa-miR-6738-5p, hsa-miR-1252-5p, hsa-miR-5589-3p, hsa-miR-651-3p, hsa-miR-3122, hsa-miR-7111-3p, hsa-miR-767-5p, hsa-miR-3190-5p, hsa-miR-7160-5p, hsa-miR-4259, hsa-miR-485-5p, hsa-miR-3605-5p, hsa-miR-8083,
hsa-miR-3121-5p, hsa-miR-6779-5p, hsa-miR-6764-3p, hsa-miR-5685, hsa-miR-5698, hsa-miR-302c-3p, hsa-miR-520e-3p, hsa-miR-548au-5p, hsa-miR-23a-3p, hsa-miR-3689a-3p, hsa-miR-548aa, hsa-miR-4784, hsa-miR-520c-3p, hsa-miR-6875-3p, hsa-miR-367-3p, hsa-miR-421, hsa-miR-4753-3p, hsa-miR-892b, hsa-miR-503-5p, hsa-miR-4670-3p, hsa-miR-642a-3p, hsa-miR-514b-3p, hsa-miR-6883-5p, hsa-miR-6835-3p, hsa-miR-6730-5p,
hsa-miR-450a-1-3p, hsa-miR-548o-5p, hsa-let-7d-5p, hsa-miR-1250-3p, hsa-miR-3171, hsa-miR-4524a-3p, hsa-miR-4722-5p, hsa-miR-10a-5p, hsa-miR-6845-3p, hsa-miR-570-3p, hsa-miR-548ap-3p, hsa-miR-541-5p, hsa-miR-548ay-5p, hsa-miR-4425, hsa-miR-3650, hsa-miR-211-5p, hsa-miR-524-5p, hsa-miR-4695-5p, hsa-miR-4457, hsa-miR-1-3p, hsa-miR-4725-3p, hsa-miR-6769b-5p, hsa-miR-328-5p, hsa-miR-6817-3p, hsa-miR-4516,
hsa-let-7b-5p, hsa-miR-6782-5p, hsa-miR-642b-3p, hsa-miR-548an, hsa-miR-6508-5p, hsa-miR-125b-2-3p, hsa-miR-4711-3p, hsa-miR-6722-3p, hsa-miR-1200, hsa-miR-3148, hsa-miR-6870-5p, hsa-miR-1185-1-3p, hsa-miR-6754-3p, hsa-miR-6756-5p, hsa-miR-375-3p, hsa-miR-423-3p, hsa-miR-548f-5p, hsa-miR-330-3p, hsa-miR-4643, hsa-miR-188-5p, hsa-miR-302f, hsa-miR-2355-5p, hsa-miR-6756-3p, hsa-miR-3179, hsa-miR-4482-5p,
hsa-miR-431-5p, hsa-miR-4665-5p, hsa-miR-4434, hsa-miR-3614-3p, hsa-miR-3192-5p, hsa-miR-3680-3p, hsa-miR-6785-5p, hsa-miR-4270, hsa-miR-590-3p, hsa-miR-6077, hsa-miR-219a-2-3p, hsa-miR-4666b, hsa-miR-548y, hsa-miR-5582-5p, hsa-miR-619-5p, hsa-miR-128-3p, hsa-miR-548bb-5p, hsa-miR-519a-5p, hsa-miR-1207-5p, hsa-miR-518e-5p, hsa-miR-98-5p, hsa-miR-1307-3p, hsa-miR-5696, hsa-miR-876-3p, hsa-miR-4747-5p,
hsa-miR-1827, hsa-miR-548at-5p, hsa-miR-548q, hsa-miR-548g-5p, hsa-miR-6873-3p, hsa-miR-548au-3p, hsa-miR-3667-3p, hsa-miR-548d-3p, hsa-miR-6878-5p, hsa-miR-4325, hsa-miR-195-5p, hsa-miR-548s, hsa-miR-548as-5p, hsa-miR-539-5p, hsa-miR-4327, hsa-miR-1265, hsa-miR-6824-3p, hsa-miR-4786-5p, hsa-miR-7111-5p, hsa-miR-1295b-3p, hsa-miR-1910-3p, hsa-miR-211-3p, hsa-miR-100-5p, hsa-miR-449b-5p, hsa-miR-4723-5p,
hsa-miR-34c-5p, hsa-miR-6760-5p, hsa-miR-200c-3p, hsa-miR-3664-3p, hsa-miR-23b-3p, hsa-miR-4455, hsa-miR-1206, hsa-miR-4284, hsa-miR-6833-3p, hsa-miR-548d-5p, hsa-miR-4292, hsa-miR-4691-5p, hsa-miR-1279, hsa-miR-16-5p, hsa-miR-6780b-5p, hsa-miR-340-5p, hsa-miR-3136-3p, hsa-miR-559, hsa-miR-939-3p, hsa-miR-448, hsa-miR-510-5p, hsa-miR-548ac, hsa-miR-373-3p, hsa-miR-449a, hsa-miR-4683,
hsa-miR-4495, hsa-miR-502-5p, hsa-miR-520a-3p, hsa-miR-30a-5p, hsa-miR-4297, hsa-miR-7109-5p, hsa-miR-455-3p, hsa-miR-302b-3p, hsa-miR-34b-5p, hsa-miR-6809-3p, hsa-miR-548a-5p, hsa-miR-8060, hsa-miR-3612, hsa-miR-1185-2-3p, hsa-miR-3153, hsa-miR-518d-5p, hsa-miR-6734-5p, hsa-miR-4716-3p, hsa-miR-3157-5p, hsa-miR-548z, hsa-miR-512-5p, hsa-miR-607, hsa-miR-7977, hsa-miR-186-5p, hsa-miR-6783-3p,
hsa-miR-6742-3p, hsa-miR-423-5p, hsa-miR-519c-5p, hsa-miR-186-3p, hsa-miR-3165, hsa-miR-4500, hsa-miR-345-5p, hsa-miR-136-5p, hsa-miR-361-3p, hsa-miR-548ah-5p, hsa-miR-4524b-3p, hsa-miR-26b-5p, hsa-miR-361-5p, hsa-miR-6503-3p, hsa-miR-6745, hsa-miR-6739-5p, hsa-miR-548k, hsa-miR-302d-3p, hsa-miR-149-3p, hsa-miR-1914-3p, hsa-miR-8061, hsa-miR-650, hsa-miR-449c-5p, hsa-miR-30b-3p, hsa-miR-4537,
hsa-miR-499a-3p, hsa-miR-625-5p, hsa-miR-7110-3p, hsa-miR-6749-3p, hsa-miR-664b-3p, hsa-miR-1229-3p, hsa-miR-2467-3p, hsa-miR-324-3p, hsa-miR-5695, hsa-miR-377-5p, hsa-miR-6768-3p, hsa-miR-378a-5p, hsa-miR-4727-5p, hsa-miR-6817-5p, hsa-miR-4694-3p, hsa-miR-3913-5p, hsa-miR-17-5p, hsa-miR-221-3p, hsa-miR-3150b-3p, hsa-miR-548az-5p, hsa-miR-323a-5p, hsa-miR-520d-3p, hsa-miR-4760-5p, hsa-miR-204-5p, hsa-miR-20b-5p,
hsa-miR-143-3p, hsa-miR-193b-3p, hsa-miR-7975, hsa-miR-4433b-3p, hsa-miR-637, hsa-let-7g-5p, hsa-miR-7106-5p, hsa-miR-6788-5p, hsa-miR-3689b-3p, hsa-miR-4436a, hsa-miR-6769a-5p, hsa-miR-5000-3p, hsa-let-7e-5p, hsa-miR-4447, hsa-miR-6086, hsa-miR-8080, hsa-miR-3909, hsa-miR-501-5p, hsa-miR-153-5p, hsa-miR-6884-5p, hsa-miR-331-3p, hsa-miR-520d-5p, hsa-miR-6739-3p, hsa-miR-6865-3p, hsa-miR-32-5p,
hsa-miR-4659a-3p, hsa-miR-4728-5p, hsa-miR-513c-5p, hsa-miR-224-5p, hsa-miR-4716-5p, hsa-miR-4803, hsa-miR-512-3p, hsa-miR-4763-3p, hsa-miR-4659b-3p, hsa-miR-140-3p, hsa-miR-5192, hsa-miR-766-3p, hsa-miR-452-5p, hsa-miR-302e, hsa-miR-4645-3p, hsa-miR-4632-3p, hsa-miR-335-5p, hsa-miR-514a-3p, hsa-miR-1227-3p, hsa-miR-3191-5p, hsa-miR-142-3p, hsa-miR-6885-5p, hsa-miR-6830-3p, hsa-miR-4686, hsa-miR-124-3p,
hsa-miR-6799-5p, hsa-miR-548i, hsa-miR-511-5p, hsa-miR-18a-5p, hsa-miR-346, hsa-miR-6798-5p, hsa-miR-654-5p, hsa-miR-513a-5p, hsa-miR-6866-3p, hsa-miR-541-3p, hsa-miR-3189-5p, hsa-miR-887-5p, hsa-miR-513b-5p, hsa-miR-181b-5p, hsa-miR-4764-5p, hsa-miR-3914, hsa-miR-4789-3p, hsa-miR-8485, hsa-miR-5093, hsa-miR-873-3p, hsa-miR-222-3p, hsa-let-7c-5p, hsa-miR-3176, hsa-miR-6852-5p, hsa-miR-519d-5p,
hsa-miR-9-5p, hsa-miR-6507-5p, hsa-miR-5699-5p, hsa-miR-4441, hsa-miR-486-3p, hsa-miR-21-5p, hsa-miR-497-3p, hsa-miR-6795-5p, hsa-miR-765, hsa-miR-4709-3p, hsa-miR-205-5p, hsa-miR-219b-3p, hsa-miR-363-5p, hsa-miR-5690, hsa-miR-30c-2-3p, hsa-miR-5571-5p, hsa-miR-4756-5p, hsa-miR-452-3p, hsa-miR-92a-3p, hsa-miR-4651, hsa-miR-25-5p, hsa-miR-526b-3p, hsa-miR-579-3p, hsa-miR-3130-5p, hsa-miR-548ab,
hsa-miR-515-5p, hsa-miR-202-3p, hsa-miR-4252, hsa-miR-548b-5p, hsa-miR-1295b-5p, hsa-miR-4753-5p, hsa-miR-93-5p, hsa-miR-1911-3p, hsa-miR-4704-3p, hsa-miR-520b-3p, hsa-miR-5681a, hsa-miR-4472, hsa-miR-4531, hsa-miR-4768-5p, hsa-miR-30c-1-3p, hsa-miR-6511a-5p, hsa-miR-491-5p, hsa-miR-3616-5p, hsa-miR-3120-3p, hsa-miR-4777-5p, hsa-miR-320a-3p, hsa-miR-548t-3p, hsa-miR-411-5p, hsa-miR-18b-5p, hsa-miR-4433a-3p,
hsa-miR-6499-3p, hsa-miR-1236-5p, hsa-miR-29c-5p, hsa-miR-6865-5p, hsa-miR-5196-5p, hsa-miR-15a-5p, hsa-miR-139-3p, hsa-miR-548bb-3p, hsa-miR-20a-5p, hsa-miR-629-3p, hsa-miR-342-3p, hsa-miR-1273h-5p, hsa-miR-4262, hsa-miR-183-5p, hsa-miR-4524b-5p, hsa-miR-384, hsa-miR-4799-5p, hsa-miR-4525, hsa-miR-185-5p, hsa-miR-3174, hsa-miR-3127-3p, hsa-miR-92b-3p, hsa-miR-1468-3p, hsa-miR-26a-5p, hsa-miR-6792-3p,
hsa-miR-4649-3p, hsa-miR-2682-5p, hsa-miR-363-3p, hsa-miR-7515, hsa-miR-30c-5p, hsa-miR-30a-3p, hsa-let-7a-5p, hsa-miR-107, hsa-miR-18a-3p, hsa-miR-6838-3p, hsa-miR-487a-3p, hsa-miR-137-3p, hsa-miR-6513-5p, hsa-miR-4524a-5p, hsa-miR-942-5p, hsa-miR-1301-3p, hsa-miR-6780a-5p, hsa-miR-154-3p, hsa-miR-4287, hsa-miR-3680-5p, hsa-miR-2392, hsa-miR-5088-3p, hsa-miR-6808-5p, hsa-miR-6753-5p, hsa-miR-6893-5p,
hsa-miR-4274, hsa-miR-615-3p, hsa-miR-6791-5p, hsa-miR-34a-5p, hsa-miR-3162-5p, hsa-miR-548w, hsa-miR-548aw, hsa-miR-6516-5p, hsa-miR-4422, hsa-miR-8085, hsa-miR-1909-3p, hsa-miR-1305, hsa-miR-6779-3p, hsa-miR-4743-5p, hsa-miR-34b-3p, hsa-miR-557, hsa-miR-103a-3p, hsa-miR-20a-3p, hsa-miR-181d-5p, hsa-miR-3185, hsa-miR-4715-5p, hsa-miR-4726-3p, hsa-miR-6515-3p, hsa-miR-4738-5p, hsa-miR-5693,
hsa-miR-3609, hsa-miR-6844, hsa-miR-4635, hsa-miR-3926, hsa-miR-8054, hsa-miR-500a-3p, hsa-miR-153-3p, hsa-miR-6867-5p, hsa-miR-545-3p, hsa-miR-3671, hsa-miR-4271, hsa-miR-519e-5p, hsa-miR-6832-3p, hsa-miR-548x-5p, hsa-miR-326, hsa-miR-106a-5p, hsa-miR-1321, hsa-miR-8067, hsa-miR-940, hsa-miR-548av-5p, hsa-miR-7-5p, hsa-miR-499b-3p, hsa-miR-3145-3p, hsa-miR-3117-3p, hsa-miR-4257,
hsa-miR-5196-3p, hsa-miR-4768-3p, hsa-miR-299-5p, hsa-miR-522-5p, hsa-miR-6828-5p, hsa-let-7i-5p, hsa-miR-2909, hsa-miR-155-5p, hsa-miR-6733-5p, hsa-miR-593-3p, hsa-miR-519b-5p, hsa-miR-4739, hsa-miR-5589-5p, hsa-miR-6783-5p, hsa-miR-520g-3p, hsa-miR-520c-5p, hsa-miR-3160-3p, hsa-miR-4756-3p, hsa-miR-4458, hsa-miR-548j-5p, hsa-miR-4324, hsa-miR-6889-3p, hsa-miR-5571-3p, hsa-miR-8069, hsa-miR-19a-3p,
hsa-miR-4758-3p, hsa-miR-31-3p, hsa-miR-526a-5p, hsa-miR-181c-5p, hsa-miR-875-5p, hsa-miR-877-3p, hsa-miR-548ap-5p, hsa-miR-4476, hsa-miR-573, hsa-miR-4759, hsa-miR-943, hsa-miR-4478, hsa-miR-218-5p, hsa-miR-6766-5p, hsa-miR-483-3p, hsa-miR-497-5p, hsa-miR-1182, hsa-miR-4731-5p, hsa-miR-450b-5p, hsa-miR-6764-5p, hsa-miR-3124-3p, hsa-miR-3978, hsa-miR-31-5p, hsa-miR-127-5p, hsa-miR-6731-5p,
hsa-miR-4475, hsa-miR-6124, hsa-miR-6876-5p, hsa-miR-518f-5p, hsa-miR-181a-5p, hsa-miR-6832-5p, hsa-miR-5703, hsa-miR-4735-3p, hsa-miR-6716-5p, hsa-miR-646, hsa-miR-4311, hsa-miR-6887-5p, hsa-miR-885-5p, hsa-miR-1226-5p, hsa-miR-1915-3p, hsa-miR-330-5p, hsa-miR-4261, hsa-miR-548am-5p, hsa-miR-505-3p, hsa-miR-6853-3p, hsa-miR-4529-5p, hsa-miR-4676-3p, hsa-miR-6721-5p, hsa-miR-6815-5p, hsa-miR-3184-5p,
hsa-miR-19b-3p, hsa-miR-6838-5p, hsa-miR-145-3p, hsa-miR-548h-3p, hsa-miR-376a-5p, hsa-miR-372-3p, hsa-miR-892c-3p, hsa-miR-599, hsa-miR-7845-5p, hsa-miR-507, hsa-miR-5194, hsa-miR-25-3p, hsa-miR-1247-3p, hsa-miR-608, hsa-let-7f-5p, hsa-miR-3689c, hsa-miR-3922-3p, hsa-miR-548h-5p, hsa-miR-548aq-5p, hsa-miR-518c-5p, hsa-miR-605-3p, hsa-miR-1912-3p, hsa-miR-1343-3p, hsa-miR-4684-5p, hsa-miR-6852-3p,
hsa-miR-3154, hsa-miR-3169, hsa-miR-520h, hsa-miR-1275, hsa-miR-548n
